Organism: Xenopus laevis
Source: Gene Ontology annotations
Aspect: biological process
Evidence codes: IEA electronic annotation; ISS sequence or structural similarity

Genes annotated directly (3):
- pacc1.L: acts upstream of or within, ISS
- slc17a7.S (solute carrier family 17 (vesicular glutamate transporter), member 7 S homeolog): acts upstream of or within, ISS
- slc5a8.L (solute carrier family 5 member 8, gene 1 L homeolog): acts upstream of or within, ISS

Genes annotated directly: acts upstream of or within, IEA (26):
- clcn6.L
- clca1.3.L
- bsnd.S
- glra2.S (glycine receptor alpha 2 S homeolog)
- glrb.L (glycine receptor beta L homeolog)
- clcn5.L
- clca3p.S
- clns1a.S
- clcn7.L
- gabrg2.L (gamma-aminobutyric acid (GABA) A receptor, gamma 2 L homeolog)
- cftr.S (cystic fibrosis transmembrane conductance regulator S homeolog)
- clcn3.S
- clca4.L
- clns1a.L
- clca3p.L
- glra2.L (glycine receptor alpha 2 L homeolog)
- clca1.2.L
- clcn3.L
- cftr.L (cystic fibrosis transmembrane conductance regulator L homeolog)
- glra3.S (glycine receptor alpha 3 S homeolog)
- clca1.L
- glra3.L (glycine receptor alpha 3 L homeolog)
- gabra2.S (gamma-aminobutyric acid (GABA) A receptor, apha 2 S homeolog)
- glrb.S (glycine receptor beta S homeolog)
- clcn2.S
- gabra2.L (gamma-aminobutyric acid (GABA) A receptor, apha 2 L homeolog)

Further genes annotated to more specific terms (5):
p2ry4.L, slc12a1.L, slc12a2.L, slc12a2.S, slc12a3l.S

GO term: chloride transport
The directed movement of chloride into, out of or within a cell, or between cells, by means of some agent such as a transporter or pore.
Identifier: GO:0006821
Parent terms: is a monoatomic anion transport; is a inorganic anion transport
Child terms with annotated genes: transepithelial chloride transport (1); chloride transmembrane transport (5)
